# BAG4

Organism: Homo sapiens
Source: miEAA, NPInter mature

microRNAs (78):
- hsa-miR-181c-3p
- hsa-miR-195-3p
- hsa-miR-1-3p
- hsa-miR-548f-3p
- hsa-miR-125b-1-3p
- hsa-miR-181d-5p
- hsa-miR-4319
- hsa-miR-26a-2-3p
- hsa-miR-433-3p
- hsa-miR-3129-5p
- hsa-miR-181a-3p
- hsa-miR-2115-3p
- hsa-miR-6838-5p
- hsa-miR-373-3p
- hsa-miR-4328
- hsa-miR-183-3p
- hsa-miR-616-3p
- hsa-miR-613
- hsa-miR-607
- hsa-miR-337-3p
- hsa-miR-1236-3p
- hsa-miR-448
- hsa-miR-1299
- hsa-miR-4262
- hsa-miR-340-3p
- hsa-miR-136-3p
- hsa-miR-875-3p
- hsa-miR-570-3p
- hsa-miR-568
- hsa-miR-1252-5p
- hsa-miR-548c-3p
- hsa-miR-335-3p
- hsa-miR-135a-5p
- hsa-miR-15a-3p
- hsa-miR-302f
- hsa-miR-320a-3p
- hsa-miR-202-3p
- hsa-miR-16-1-3p
- hsa-miR-320b
- hsa-miR-497-3p
- hsa-miR-424-3p
- hsa-miR-320c
- hsa-miR-206
- hsa-miR-548a-3p
- hsa-miR-135b-3p
- hsa-miR-1297
- hsa-miR-548l
- hsa-miR-1287-5p
- hsa-miR-137-3p
- hsa-miR-145-3p
- hsa-miR-125a-3p
- hsa-miR-575
- hsa-miR-384
- hsa-miR-320d
- hsa-miR-153-3p
- hsa-miR-421
- hsa-miR-3163
- hsa-miR-181b-5p
- hsa-miR-103a-2-5p
- hsa-miR-141-3p
- hsa-miR-146a-3p
- hsa-miR-587
- hsa-miR-320e
- hsa-miR-578
- hsa-miR-1298-5p
- hsa-miR-1248
- hsa-miR-498-5p
- hsa-miR-22-3p
- hsa-miR-26b-3p
- hsa-miR-4269
- hsa-miR-548e-3p
- hsa-miR-15b-3p
- hsa-miR-1305
- hsa-miR-1202
- hsa-miR-9-3p
- hsa-miR-543
- hsa-miR-664a-3p
- hsa-miR-551b-3p
